Organism: Mus musculus
Source: Enrichr library MGI Mammalian Phenotype Level 4 2024
Set type: genes associated with a phenotype
Resource: http://www.informatics.jax.org/

Genes (30):
- Actl6a (actin-like 6A)
- Anp32b (acidic nuclear phosphoprotein 32 family member B)
- Ccdc90b (coiled-coil domain containing 90B)
- Cdh20 (cadherin 20)
- Ctso (cathepsin O)
- Ctu1 (cytosolic thiouridylase subunit 1)
- Fbxo42 (F-box protein 42)
- Fbxo48 (F-box protein 48)
- Gcn1 (GCN1 activator of EIF2AK4)
- Gmeb2 (glucocorticoid modulatory element binding protein 2)
- Gpn1 (GPN-loop GTPase 1)
- Gtsf1l (gametocyte specific factor 1-like)
- Igfbp6 (insulin-like growth factor binding protein 6)
- Irgq (immunity-related GTPase family, Q)
- Jakmip2 (janus kinase and microtubule interacting protein 2)
- Krtcap2 (keratinocyte associated protein 2)
- Mrpl39 (mitochondrial ribosomal protein L39)
- Naa10 (N(alpha)-acetyltransferase 10, NatA catalytic subunit)
- Ndufa1 (NADH:ubiquinone oxidoreductase subunit A1)
- Pdcd6ip (programmed cell death 6 interacting protein)
- Pik3c2a (phosphatidylinositol-4-phosphate 3-kinase catalytic subunit type 2 alpha)
- Rrbp1 (ribosome binding protein 1)
- Scrn1 (secernin 1)
- Skor1 (SKI family transcriptional corepressor 1)
- Slain2 (SLAIN motif family, member 2)
- Ssh2 (slingshot protein phosphatase 2)
- Syngr2 (synaptogyrin 2)
- Thap12 (THAP domain containing 12)
- Zfp513 (zinc finger protein 513)
- Znhit2 (zinc finger, HIT domain containing 2)

Set: Decreased Circulating Bilirubin Level MP:0005635
